Organism: Homo sapiens
Source: Alliance of Genome Resources disease annotations
Evidence codes: IAGP association of genotype and phenotype

Associated genes (1):
- FBN1 (fibrillin 1): implicated, IAGP

Disease: autosomal dominant isolated ectopia lentis 1
An isolated ectopia lentis that has material basis in heterozygous mutation in the FBN1 gene on chromosome 15q21.
Identifier: DOID:0111150
Synonyms: autosomal dominant isolated ectopia lentis; ECTOL1
Parent terms: is a autosomal dominant disease; is a isolated ectopia lentis
